ACTR1A
Homo sapiens, Harmonizome dataset Pathway Commons Protein-Protein Interactions

ARP1 actin-related protein 1 homolog A, centractin alpha (yeast). This gene encodes a 42.6 kD subunit of dynactin, a macromolecular complex consisting of 10-11 subunits ranging in size from 22 to 150 kD. Dynactin binds to both microtubules and cytoplasmic dynein. It is involved in a diverse array of cellular functions, including ER-to-Golgi transport, the centripetal movement of lysosomes and endosomes, spindle formation, chromosome movement, nuclear positioning, and axonogenesis. This subunit is present in 8-13 copies per dynactin molecule, and is the most abundant molecule in the dynactin complex. It is an actin-related protein, and is approximately 60% identical at the amino acid level to conventional actin. [provided by RefSeq, Jul 2008] (NCBI Entrez Gene Database, 10121)

Link: http://www.ncbi.nlm.nih.gov/gene/10121
Set type: interacting protein
Association: protein-protein associations from low-throughput or high-throughput protein-protein interaction data
Measurement: association by data aggregation

Genes (965):
ESS2, NOLC1, ZNF638, CAD, NSF, THOC1, SEPTIN11, POLR3D, DYNC1H1, RPS6KA4, ARID1A, HNRNPA1, ZNF326, RPL30, BRD4, HSPD1, SMARCC1, TAOK1, INTS3, RPS14, RPS27, PRCC, HNRNPH1, ILF3, MVP,
DCTN4, KIFBP, DDX1, XRN2, FYTTD1, ENAH, ACTN1, PIK3R4, AP2A2, NF1, GTF3C1, PSMD11, RUVBL1, HMGB1, SF3B2, PRPF31, GPS2, SORBS1, PARP1, CLINT1, RFC3, RAE1, HLA-DRB1, WASHC5, PLEC,
ERAL1, KIF5B, TXN, YBX3, MPP2, RPLP0, NDC80, AP1B1, PDCD7, ANXA1, SUPT16H, TBL1XR1, HSPA8, MSANTD4, RPL31, AFG2A, DCTN3, NAP1L4, UPF2, HNRNPU, MZT2B, FUS, CCNT1, XPO1, HNRNPF,
TUBA1A, ATM, ACTB, HSP90AB1, STAG2, SF3A2, CNOT10, EIF2D, LRRK2, RABAC1, FAF1, ARL8B, SNRNP35, UBE2Q1, CDC16, SEC31B, NCOR1, TRIP13, RBBP7, AP3B1, SNX12, IPO9, PKP3, ACTL6A, PLA2G4A,
TPX2, DIAPH1, TANC2, LDLRAP1, U2AF2, MBD3, DHX9, NIBAN2, KIF5A, OLA1, PRPF19, MAP2K3, RCOR1, YKT6, HOXC9, NUP107, LENG1, KIF23, CAND1, CAPG, EIF5B, RPL35A, CDK1, RPL7A, DDX39A,
EHD1, SRSF2, ALPP, PPP2R1A, UNC45A, SUPV3L1, INTS6, WASHC4, PPM1D, RAB5B, COPS6, UBE2S, POLR2E, MACF1, GIPC1, EPPK1, TUBG1, DEPDC7, PSMC2, ABCF3, ZC3HC1, PTBP3, SSUH2, PHGDH, ARL1,
AKR7A2, PTBP2, TIMM44, SNRPD1, PRC1, HLA-DQB1, SYMPK, TUBB4B, RIF1, SNRNP40, CDK9, SRSF5, GSPT1, TWF1, NACA, MED16, SERPINE1, MSH2, ANAPC10, TF, ORC3, ELP1, EDC4, HLA-DRB4, SAR1B,
KPNA2, CSTF3, BZW1, MORF4L2, CCDC59, GSDME, XPO6, SNAP25, SPTBN1, EFTUD2, SNRPA, DDX3X, TMED10, SMARCA5, DOCK5, EHD4, YWHAG, VASP, BUB1B, PRP4K, IER3IP1, PELP1, SUGT1, CAMSAP3, RFC2,
INTS1, TNFAIP2, VPS33A, SEH1L, NCOR2, CTPS1, MTA2, MYO15B, MYCBP, POLD1, AKAP8, DOCK8, TOPBP1, CNOT1, HNF4A, PDCD6, MAGEE2, NUDT21, HUWE1, HSPB1, IQGAP2, RPL11, STAG1, EXOC5, SMC2,
RAD18, MED12, SPTAN1, SNRPE, CDK11A, RALY, AFG2B, CDC5L, FLNB, RPS28, MKI67, PSTPIP2, TAF5L, SMARCE1, EIF3B, U2AF1, MYBBP1A, CD9, LRRC40, PRMT1, SNRNP200, RNF2, KHDRBS1, GEMIN4, DDX46,
TUBB1, KDM1A, USP48, RPS13, MYL6B, DDB1, FIS1, VPS36, PSMC5, CDC42BPB, RAB7A, ETV6, SNRPD3, UCHL5, GULP1, ELF2, ARCN1, HIKESHI, HELLS, PSMC6, CCT2, TNPO1, TUBA4A, UBC, PSMD1,
PLK1, SHOC2, DCTN5, PRPF3, SRP54, PUM1, POGZ, FIP1L1, VRK1, FUBP1, MSH6, CHAF1A, THRAP3, TSG101, TUBB, LMNA, KPNB1, HDAC2, PITPNB, COPB2, PAXIP1, WRNIP1, CHD4, BRD7, ANXA2,
DNAJA1, MED8, SUMO2, ARF1, PARVA, ACTG1, SMN2, EIF2S1, PNN, GBE1, CCT7, COG3, RBFOX2, VAT1, GET3, RAN, EHMT1, SEC23B, PKN2, RPS25, GCN1, RAB1A, EXOC1, PLRG1, CCT3,
CPSF3, EXOSC6, PDCD6IP, MYL12A, RANGAP1, KPNA1, SIN3A, RFX5, PARVB, KIF4A, SNCA, BRD2, NCAPH, ARFGEF2, DDX17, DCTN1, NUP37, EPB41, CD2AP, KLF16, RACK1, ITPK1, SKA3, TRUB1, CDC20,
TMPO, TUBGCP3, TNPO2, ALYREF, DTYMK, ADNP, PABPN1, SF3B4, BTAF1, DNM2, EWSR1, CHD8, HNRNPA2B1, PPIL1, TIAL1, PPP2R1B, CNOT3, THAP1, RAC1, RPL12, CTNNA1, SRSF11, NACC1, AQR, GTPBP4,
DNM1L, COPS5, RNPC3, SF3A3, RFX1, HEY1, IQGAP1, DDX5, DES, HDLBP, HIRA, INTS13, DHX8, UBA5, SNRNP70, BABAM1, MAP2K7, NCAPD2, SPEN, EIF4A3, RPS4X, CHEK1, SMURF1, WASF2, PAK1,
RBM17, NCAPG, SMARCD1, G3BP2, EXOC3, PTBP1, STAB1, EXOC2, BUB3, RPS3, PRPF8, KIF27, HLA-DQB2, CUL1, ANXA4, UBE2M, MSX1, SHCBP1, GOLGB1, MED12L, ACTR2, GTF3C2, KIF21A, PDLIM7, EXOSC10,
LMNB1, NSUN5, PRPF6, GTF3C3, AJUBA, MYL12B, RPS19BP1, HLA-DRB3, TFCP2, SSBP1, BCAS2, RPL23A, GTSE1, DDX47, NUMA1, MTREX, TUBA3E, DDX19A, RAD50, DOCK2, CDK11B, SRP72, RPS19, CSE1L, TERF2,
HNRNPD, ANXA6, EIF3E, ANLN, DNAJC9, NUP155, HSPA12A, YY1, SRRM1, USP10, RPL19, CCT5, DDX39B, PPP1CA, NIPBL, DDX21, TLN1, TUBGCP4, MYO1D, EIF2S2, METTL13, HLTF, DIAPH3, LRRC47, COPA,
CHD7, HNRNPA0, WDR5, SMCHD1, CLP1, RPS10, MORF4L1, DDX42, SQSTM1, FANCD2, ATRX, MTA3, TIA1, SRSF7, RFC4, SEC24C, ANPEP, CUL2, NR2F2, BCLAF1, NUP153, CPSF1, DYNC1LI2, SNX3, ILF2,
CLTC, DCTN2, ORC2, SEC23A, NELFCD, CELF2, RAD21, ROCK2, HNRNPK, PPFIA1, MYH10, POLE, RIOK1, WAPL, EXOC4, SCRIB, TAF12, LSM2, RPS6KB2, GTPBP1, GMPS, CALM1, DNAJA2, DDX19B, RAB8A,
DIDO1, SEC24B, IK, RBM39, ETF1, SNW1, ARF5, LENG9, GAPDH, RPS18, USO1, GEMIN6, NR2F6, GTF3C5, HLA-DQA2, BRD8, HSPA5, PRKAG1, COX5B, TRMT1L, CHD1L, HDAC6, PELO, CAPZA2, LRRC1,
CARD10, CWC15, XPO5, NUP50, EPB41L3, CST4, RPL36, DMAP1, EIF2B4, PSMC3, MAP2K2, NUF2, TRIP12, MAP7, CSK, TLN2, DAZAP1, SUMO1, HBS1L, MRE11, CPSF6, PBRM1, FHOD1, SYNCRIP, MYL6,
EEFSEC, ARGLU1, FERMT1, STK24, CEP76, RING1, RCBTB1, TRRAP, RAB5C, TUBB3, CFL1, ANAPC7, VSNL1, DRG1, BICD2, KIF11, APBB1IP, SRRM2, NRF1, MATR3, KANSL1, MLKL, H1-3, RPS7, HLA-A,
FLYWCH1, NAT10, AURKB, ANAPC1, NUP93, EXOC7, EZR, COA5, MYH9, VPS4B, PIP, SF3B3, GNB1, SF3B1, ALPG, PRKDC, MARK2, PSMC4, SMC1A, VTA1, SNRPB2, TUBGCP2, SRP14, WDR33, FLNC,
TRIM33, RPRD1A, ERCC6L, HNRNPR, CCT6A, POLR2A, CNOT12, EIF4A2, RFC5, CUL3, KMT2D, CCT4, SRSF3, NR2C2, CORO1C, COPG2, U2SURP, HOXC8, PLS3, SRP19, INTS8, CCT8, NONO, CDC23, SEPTIN9,
SMARCB1, CDC42, ARF4, LDHA, AP2M1, SH3KBP1, FOLR1, ARPC3, TUBA1C, TMOD3, USP24, RNF130, WDR48, WASHC2A, CARMIL1, STAT3, EIF3I, OXSR1, PSMD13, EIF3H, DYNC1LI1, RAB11A, NUP133, BCL7C, HSP90B1,
WDR41, PCF11, SNAP29, SNX2, ILK, HNRNPAB, PFKL, MAP7D2, SEC16A, DDX6, ANAPC2, BUB1, EPB41L2, COPG1, RAC3, SERPINH1, ARAP1, BET1, SMARCC2, CCNB1, ACTR10, DPF2, TPR, HLA-DPB1, LAS1L,
WASHC2C, PWP1, MX1, UBE2N, SNRPA1, TOX4, SCYL2, TAF9, DSP, IPO7, COPB1, RAI14, DNAJC13, BAZ1A, FEN1, CPSF7, SENP3, UBL4A, TAF15, RPL3, USP39, WIZ, CDC73, NFKB2, SHROOM3,
KLHL2, RUVBL2, TRIM21, EIF4G2, ZNF768, RAB23, RPL38, TUFM, PABPC1, TTK, RHOC, SNUPN, SRSF6, SRP68, RBM15, YIPF1, HSP90AA1, SF3A1, TARDBP, YWHAE, PRPF40A, PARP4, UPF1, CPSF4, DHX15,
DYNLL1, LIMS1, MLH1, SHC1, IPO5, SF3B5, PICALM, KIF2C, NFIC, NELFB, SRI, RAB5A, SFPQ, HLA-DQA1, FLNA, HLA-DRB5, ZBTB7C, RPL8, PSMD2, TCP1, HLA-B, RBBP4, ADD1, APOL2, RPL22,
CDC27, S100A9, BZW2, CDK12, SMC4, SMC3, DDX23, SMARCAD1, ACTR1B, G3BP1, PCNT, MELK, PFKP, VPS51, COPS3, RNF17, UBN1, DOCK1, RPL13, ANXA11, RRS1, WDR18, API5, MSN, HSPA6,
ARHGEF1, CHD3, ASF1A, BID, GNAS, HNRNPA3, MAGED2, CDK2, VPS33B, EIF2S3, SETX, EPS8L2, KTI12, ECT2, CLASP1, EBNA1BP2, XRCC6, PURA, SACK1D, SMARCA2, TRAP1, PHACTR4, PAK4, HDAC1, PFKM,
SEPTIN2, SLK, RPL4, MAP2K4, MED4, ABL1, YLPM1, GNA14, HOXA9, HIP1R, GNB2, ZMAT5, BLM, ACIN1, CPSF2, NEFM, GNAI2, TRIP11, ATR, RAC2, CHERP, EIF3L, SND1, YEATS4, RER1,
ASH2L, SREK1, BRIX1, GNAI3, NUCLEOLIN, EEF1A1, CAPZA1, PSMC1, MED30, POLR1C, THOC2, MAD1L1, MAX, HOXB9, LRWD1, MCM7, DDX41, GFAP, GTF2I, UMPS, VIM, RAVER1, SNAPC4, ARFIP1, BACH1,
RBM7, CTTN, SART1, ELAVL1, SPTBN2, COL1A1, GSTP1, EIF3G, ERCC1, CKAP5, ARHGEF2, CTNND1, AP3S1, ANXA7, GNAI1, FANCI, POLR3E, NPM1, LUC7L2, SRSF1, HTATSF1, NRG1, C1orf35, PSMD3, TRIM28,
HAUS7, HLA-DRA, MARCKS, RAB8B, SSRP1, RXRB, TP53, CDKN2AIP, LMO7, RTCB, NBN, CPNE3, HIC2, HMMR, MDN1, HLA-DPA1, SCAF8, GNB3, GNL3L, COPZ1, AHNAK, PCBP1, DCTN6, ABCF1, HNRNPC,
RAB10, MYH14, RACGAP1, EIF4A1, DYNLL2, GTF3C4, PLEKHO2, INTS12, RBM45, RBMX, TNRC6C, STX7, RBBP5, KNL1, YTHDC2, SEPTIN7, LSM14A, RBM14, GATAD2A, MAZ, PCBP2, GATAD2B, RNF32-DT, NUDC, AURKA,
LDHB, PSMD12, CEP55, RANBP2, RBM4, RPS11, PUM2, SFI1, CDK3, FASN, RBM10, PUF60, HNRNPM, RPL24, SRSF4
